# establishment or maintenance of cell type involved in phenotypic switching (GO:0044663)

Organism: Homo sapiens
Source: miEAA, GO Annotations indirect mature

microRNAs (1):
- hsa-miR-335-5p
